Transcription factor: GCM1 (GCM transcription factor 1)
Species: Homo sapiens
Database: ChEA3, Enrichr query co-occurrence library
Content: the 300 genes that most often appear with the factor in gene lists submitted for enrichment analysis

Co-occurring genes (296):
TINAGL1, EGR1, BHLHE40, FOS, CXCL10, PTP4A3, ATF3, GATA3, PPARG, KLF4, DLEC1, NPPC, CPA4, EGR2, PLPPR3, JUN, NCOA3, GDF15, DDR2, MAFF, CACNA1A, GATA2, AURKB, HOOK2, SERPINE1,
PTGS2, CELSR1, MMP25, FOSB, TNFAIP3, EFNA2, RGS18, HECA, LGALS12, MYC, MME, PRDM1, VEGFA, FOSL1, PXDN, BCL6, HHAT, LPAR1, CDKN1A, C1QTNF1, CXXC1, SERPINB8, RARA, NR5A1, ID3,
LGALSL, JUNB, NR4A2, PGF, IRF8, FOXC1, MSX2, ETS1, ID2, GADD45G, SLC6A2, ESR1, RUNX1, NFIA, FZD9, CADPS2, PCDHB16, DUSP5, SNAI1, ADH7, LEF1, HOOK1, FBF1, SOAT2, FN1,
FMO4, IL6, CCR7, ESR2, ANKRD1, IL1R2, IRF1, KCNJ2, CCN1, FOSL2, RORA, GCH1, ADAMTS1, GBP2, IGFBP3, DUSP12, SGK1, MYB, MELTF, FOXD3, HMOX1, ITGB3, NR4A1, GFI1, RSAD2,
GATA6, LRIG1, STAT4, VSIG2, IRF7, DPYSL2, TIMP3, GBX2, HSPB1, CCL5, CYP21A2, COLEC11, ATXN1, TBX3, DDIT4, MEF2C, FOXQ1, NFIL3, KLF5, STAT1, KLF6, GATA4, GEM, FOXA1, CCN2,
NR1D1, BCL3, GADD45B, DHX8, LGALS3, MECOM, DMTF1, CCL2, POLR2D, PRNP, MAFB, DLX3, RHOB, CPNE1, S100G, GLI1, ANXA1, CEBPB, HPGD, FOXO3, NFE2, CD200R1, PITRM1, EDN1, CD36,
CCND2, OLR1, TGIF1, CHD6, PAX5, DUSP6, CXCR4, DNPEP, TGM2, REXO2, IRS2, EOMES, EGR3, CYP1B1, PIK3R1, KCNMA1, EPAS1, PAEP, NR4A3, TNC, IL1B, S100A9, FLT1, CEBPA, FGFR1,
HSD17B2, KRT18, ALOX15, PRKCSH, CA2, TRAF3, OSER1, NIBAN1, TEAD1, GRHL1, HESX1, CEBPD, RUNX2, NR3C2, LDLR, TRPM2, LGALS3BP, BASP1, SEMA6A, ABCC2, ELF3, DHX15, H19, TGFBR2, DSP,
THRB, POU2F2, SOCS3, BTG2, GFI1B, EFNA1, SOX5, IGF1, IFIT3, CYP26A1, FANCA, IGFBP2, THBS1, CYP1A1, EGFR, GLI2, ADM, ICAM1, MEIS1, MEOX1, SOX9, APOB, WNT5A, GATD3, SPDEF,
GLDC, ARID3A, KRT7, FOXO1, LOXL2, ABCA1, MOCOS, IRF4, CLDN4, PLA2G4A, PITX2, POU3F2, KCNH4, COL1A1, IL33R, HAL, F2RL1, PLK2, GLIS3, PTPRC, PTGES, ID1, SEMA3C, ADAM12, MAF,
HAND1, KHSRP, SGK3, NPAS2, PBX1, MYBL1, COL3A1, GADD45A, SMAD7, GPRC5A, RXRA, CD28, ESRRG, RXRG, ZEB2, CHEK2, ZBTB16, AIRE, NTRK2, KRT8, SLC7A11, PLPP3, ZFHX3, FOXC2, ENC1,
CR2, NFATC2, NR2F2, SMAD3, VCAN, C1QTNF3, SMIM29, TFAP2A, GREM2, SERPINB2, RGS2, EHF, MLF2, CCND1, ANXA2, SOX4, ACTA2, PDPK1, IL18R1, PIGR, CREB3L1
